microRNA set: protein localization to bicellular tight junction (GO:1902396)
Species: Mus musculus
Database: miEAA, GO Annotations indirect mature

microRNAs (10):
mmu-let-7b-5p, mmu-miR-15a-5p, mmu-miR-190a-5p, mmu-miR-223-3p, mmu-miR-24-3p, mmu-miR-342-3p, mmu-miR-362-5p, mmu-miR-377-3p, mmu-miR-541-5p, mmu-miR-9-5p
